Set: BIOCARTA_PLCD_PATHWAY
Species: Mus musculus
Database: MSigDB 2026.2.Mm, BioCarta pathways
Description: Phospholipase C d1 in phospholipid associated cell signaling

Members (5):
- Adra1b (adrenergic receptor, alpha 1b)
- Plcd1 (phospholipase C, delta 1)
- Prkca (protein kinase C, alpha)
- Prkcb (protein kinase C, beta)
- Tgm2 (transglutaminase 2, C polypeptide)
